# cholesterol 25-hydroxylase activity (GO:0001567)

Organism: Homo sapiens
Source: miEAA, GO Annotations indirect mature

microRNAs (1):
- hsa-miR-26b-5p
